Organism: Homo sapiens
Source: Alliance of Genome Resources disease annotations
Evidence codes: IAGP association of genotype and phenotype; IMP mutant phenotype

Associated genes (2):
- RS1 (retinoschisin 1): implicated, IAGP PMID:9326935; IMP PMID:16027044; IAGP PMID:10220153; 2 more
- TYR (tyrosinase): implicated, IMP PMID:20876567

Disease: retinoschisis
A vitreoretinal dystrophy characterized by splitting of the neuroretinal layers. It occurs in two forms: degenerative retinoschisis and X chromosome-linked juvenile retinoschisis.
Identifier: DOID:8465
Synonyms: degenerative retinoschisis; juvenile retinoschisis; retinoschises; RS
Parent terms: is a retinal degeneration
Child terms with annotated genes: X-linked juvenile retinoschisis 1 (1)
